GO term: monoatomic anion transport
Species: Candidozyma auris
Database: Gene Ontology annotations
Description: The directed movement of a monoatomic anion, into, out of or within a cell, or between cells, by means of some agent such as a transporter or pore. Monatomic anions (also called simple anions) are negatively charged ions consisting of exactly one atom.
Identifier: GO:0006820
Parent terms: is a monoatomic ion transport
Child terms with annotated genes: chloride transport (6); monoatomic anion transmembrane transport (2)
Aspect: biological process
Evidence codes: IEA electronic annotation

Genes annotated directly (3):
- B9J08_002715: acts upstream of or within, IEA
- CJI97_002768: acts upstream of or within, IEA
- CJI97_005222: acts upstream of or within, IEA

Further genes annotated to more specific terms (8):
- B9J08_000405
- B9J08_000436
- B9J08_000982
- B9J08_005138
- B9J08_005512
- CJI97_000405
- CJI97_001001
- CJI97_005594
